Organism: Canis lupus familiaris
Source: Gene Ontology annotations
Aspect: biological process
Evidence codes: IBA biological aspect of ancestor; IEA electronic annotation

Genes annotated directly (3):
- PON1 (paraoxonase 1): involved in, IBA; IEA
- PON2 (paraoxonase 2): involved in, IBA; IEA
- PON3 (paraoxonase 3): involved in, IBA

GO term: lactone catabolic process
The chemical reactions and pathways resulting in the breakdown of lactone.
Identifier: GO:1901335
Synonyms: lactone breakdown; lactone catabolism; lactone degradation
Parent terms: is a catabolic process; is a lactone metabolic process
